GO term: negative regulation of chronic inflammatory response to non-antigenic stimulus
Species: Mus musculus
Database: Gene Ontology annotations
Description: Any process that stops, prevents, or reduces the frequency, rate, or extent of a chronic inflammatory response to a non-antigenic stimulus.
Identifier: GO:0002881
Synonyms: down regulation of chronic inflammatory response to non-antigenic stimulus; down-regulation of chronic inflammatory response to non-antigenic stimulus; downregulation of chronic inflammatory response to non-antigenic stimulus
Parent terms: is a negative regulation of chronic inflammatory response; is a regulation of chronic inflammatory response to non-antigenic stimulus
Regulates: negatively regulates chronic inflammatory response to non-antigenic stimulus
Aspect: biological process
Evidence codes: ISO sequence orthology

Genes annotated directly (1):
- Cx3cr1 (C-X3-C motif chemokine receptor 1): involved in, ISO
